Organism: Homo sapiens
Source: ChEA3 tissue library, other lower GI
Content: genes co-expressed with the factor in samples of this tissue

Co-expressed genes (300):
BBS10, NXT2, LYSMD3, GTF2A1, RP3-468K18.6, ZBTB33, GOLT1B, ZNF770, PURB, AC069282.6, CCNJ, VN1R83P, TRUB1, VPS26A, TMEM263, IPO7, SOCS4, CALM2P2, FAM199X, CTD-2623N2.3, SPCS3, RP13-210D15.8, PCNP, ZBTB26, CHIC1,
CATSPERE, MANEA, STAM2, OSTCP1, RIMOC1, IGIP, RAD23B, DCAF17, SCOC, TRIM60P18, RANBP6, PPP1CB, CGGBP1, FAM76B, FMR1, ACTR2, UHMK1, DDX6, MYSM1, BMI1, ZNF449, TRAPPC6B, MBLAC2, GNPDA2, CBFB,
MIER1, SMIM13, FOXD4L5, RAB5A, SYNCRIP, TMX3, GTF2H2C_2, SGPP1, TIGD7, FBXO11, RWDD4, TTC14, UFM1, AC008914.1, FAM8A1, IKZF5, ANKRD13C, RP11-255H23.5, AC008746.5, COPS2, ATG4C, ERGIC2, RNF146, SLC25A36, TAS2R20,
FGFR1OP2, TRMT13, RP11-397J20.1, GABPA, ZRANB2, ELOCP19, RP11-110I1.5, ETAA1, NDFIP1, TRAPPC13, CAPZA1, MICU2, SAR1A, TMEM123, CTD-2561J22.2, UBE2E1, LRRC39, RP11-488L18.4, TBC1D15, ZHX1, RP11-724O16.1, DCD, UBE2K, RP11-242D8.2, ZNF25,
ZDHHC17, POLI, MIS12, ZXDB, RRM2B, RP11-258C19.4, SLC25A46, ALG6, BMS1P16, VAMP4, CARNMT1, MTX3, RB1, RP4-800G7.3, VN1R81P, IMPACT, RP11-603J24.9, ELMOD2, CTD-2062F14.2, LRRC70, DCUN1D4, RP11-562I5.1, QKI, PPP2R5E, TAF5,
DCK, TIPRL, RP11-526D8.11, CPNE3, NUFIP2, YAP1, CTC-493P15.2, UBE2D1, CTAGE7P, SMIM17, LIG4, ZNF92, ZNF878, ZNF670, RP3-382I10.7, SLC25A40, RP11-517P14.7, DIMT1, FAR1, ZNF572, TRMT1L, UBE2D3, YIPF6, RP11-611L7.2, LARP4,
TUBE1, GOLGA8J, CDC50A, BCLAF1, RCHY1, INTS2, FCF1P2, RP11-562I5.2, POT1, IMPG1, ZFP69, CCDC82, CHORDC1, TAF1A, PAX6, ZMPSTE24, ATAD1, UBA5, EPM2AIP1, RP11-326C3.16, MOB1B, NFYB, ZNF24, RPE, PAIP1P1,
ZNF726, ARPP19, AP1S2, RNF139, NOXRED1, TMEM167A, RBM45, GXYLT1, SPATA9, PRPS1P2, BCAS2, RFXAP, BNIP3P17, ARL13A, CCDC117, EFCAB7, SIRT1, TSLIG3B, PRPF40A, CDC42, YOD1, NEDD1, PCMTD1, GOPC, CNOT6,
TLCD4-RWDD3, ZNF354C, RBM18, PPP6C, RBAK, DSCC1, MAP3K2, SRSF10, RP1-7G5.5, ABCE1, CERT1, UBA3, PEX3, OCLM, TMED10, SLC68A2P, NAA30, DPP8, SFPQ, RP11-686D22.3, SLC36A4, TWF1, RP11-573M3.3, ZNF326, PAQR3,
PDIK1L, MOSPD2, AC087350.1, IFT80, CLDN12, ZFP2, SLC22A16, TMX1, PCMTD2, FASTKD3, FKTN, ERVFRD-3, GMFB, GPR180, JMY, PAN3, FPGT, RP11-30L15.4, STXBP3, LRRC40, EIF4EP1, SYPL1, BIVM, TMED7, PRPF39,
ZBTB41, RP11-210N13.1, YWHAZP4, PIGK, DCUN1D1, MARCHF5, LZTFL1, MTATP6P26, PRKAR1A, SPATA2P1, CNEP1R1, B3GALNT1, AACSP1, ARF6, PTAR1, CTD-2331H12.5, ZFP1, ZBTB1, ERI1, HAUS6, RP11-1365D11.1, C18orf54, EIF1AX, ZNF117, ORMDL1,
ZNF181, EXOC5, EMC2, BPNT2, ADAM10, DNAJC25-GNG10, LEMD3, SMARCAD1, CMTR2, GNAQ, SNX16, RP11-458F8.1, RANP4, BIRC2, NMD3, TRPC1, SLC10A5, PPP4R3B, PATE2, MSTN, RAB11FIP2, CBR4, APPL1, MTND5P28, RP11-390G14.1

Transcription factor: ZBTB6 (zinc finger and BTB domain containing 6)
